# copper ion homeostasis

Organism: Schizosaccharomyces pombe
Source: Gene Ontology annotations
Aspect: biological process
Evidence codes: IBA biological aspect of ancestor; IMP mutant phenotype

Any process involved in the maintenance of an internal steady state of copper ions within an organism or cell.

Genes annotated directly (2):
- ccc2 (Cu(2+) transporting ATPase Ccc2): involved in, IBA
- cuf1 (Cu-sensing transcription factor Cuf1): involved in, IMP PMID:12244050

Further genes annotated to more specific terms (2):
- sco1 (copper chaperone Sco1)
- cao1 (Cu(2+) amine oxidase Cao1)

Identifier: GO:0055070
Parent terms: is a monoatomic cation homeostasis; is a inorganic ion homeostasis
Child terms with annotated genes: intracellular copper ion homeostasis (4)
